Gene set: PMC6308911-mmc1.xlsx-ENCODE IR IGH NGH-Unnamed 21 INSR
Species: Homo sapiens
Database: Enrichr library Rummagene kinases
Study: PMC6308911
Set type: gene sets mined from supplementary tables of open-access papers
Resource: https://rummagene.com/

Genes (96):
- ACVR2A (activin A receptor type 2A)
- ADAM33 (ADAM metallopeptidase domain 33)
- ANGPT4 (angiopoietin 4)
- APOB (apolipoprotein B)
- AR (androgen receptor)
- B4GALT6 (beta-1,4-galactosyltransferase 6)
- BCL2L1 (BCL2 like 1)
- CD302 (CD302 molecule)
- CD38 (CD38 molecule)
- CEP290 (centrosomal protein 290)
- CERS4 (ceramide synthase 4)
- COL7A1 (collagen type VII alpha 1 chain)
- CRISPLD2 (cysteine rich secretory protein LCCL domain containing 2)
- CRYAB (crystallin alpha B)
- CYP7B1 (cytochrome P450 family 7 subfamily B member 1)
- DAB1 (DAB adaptor protein 1)
- DUSP2 (dual specificity phosphatase 2)
- DYNC1I1 (dynein cytoplasmic 1 intermediate chain 1)
- EEF1A2 (eukaryotic translation elongation factor 1 alpha 2)
- EFS (embryonal Fyn-associated substrate)
- EGFL6 (EGF like domain multiple 6)
- ENC1 (ectodermal-neural cortex 1)
- ENPP4 (ectonucleotide pyrophosphatase/phosphodiesterase 4)
- ENPP5 (ectonucleotide pyrophosphatase/phosphodiesterase family member 5)
- EPHB3 (EPH receptor B3)
- EPHX2 (epoxide hydrolase 2)
- EZR (ezrin)
- F3 (coagulation factor III, tissue factor)
- FAM111A (FAM111 trypsin like peptidase A)
- FAM171A2 (family with sequence similarity 171 member A2)
- FZD3 (frizzled class receptor 3)
- GLYCTK (glycerate kinase)
- GNG11 (G protein subunit gamma 11)
- GPM6B (glycoprotein M6B)
- GRB14 (growth factor receptor bound protein 14)
- GSN (gelsolin)
- HNRNPA2B1 (heterogeneous nuclear ribonucleoprotein A2/B1)
- HNRNPA3 (heterogeneous nuclear ribonucleoprotein A3)
- HOPX (HOP homeobox)
- IGF1 (insulin like growth factor 1)
- IGF2BP1 (insulin like growth factor 2 mRNA binding protein 1)
- IGF2BP3 (insulin like growth factor 2 mRNA binding protein 3)
- IGSF10 (immunoglobulin superfamily member 10)
- IL17RE (interleukin 17 receptor E)
- ITGA3 (integrin subunit alpha 3)
- KAZALD1 (Kazal type serine peptidase inhibitor domain 1)
- KCNAB1 (potassium voltage-gated channel subfamily A regulatory beta subunit 1)
- LGI4 (leucine rich repeat LGI family member 4)
- LRRC4C (leucine rich repeat containing 4C)
- MBNL2 (muscleblind like splicing regulator 2)
- MET (MET proto-oncogene, receptor tyrosine kinase)
- MX1 (MX dynamin like GTPase 1)
- MX2 (MX dynamin like GTPase 2)
- NCKAP5 (NCK associated protein 5)
- PCDH9 (protocadherin 9)
- PDE3A (phosphodiesterase 3A)
- PFKL (phosphofructokinase, liver type)
- POSTN (periostin)
- PSPH (phosphoserine phosphatase)
- RAMP1 (receptor activity modifying protein 1)
- RBMS3 (RNA binding motif single stranded interacting protein 3)
- RC3H1 (ring finger and CCCH-type domains 1)
- RGS20 (regulator of G protein signaling 20)
- RNPEP (arginyl aminopeptidase)
- RPA2 (replication protein A2)
- RUNX1T1 (RUNX1 partner transcriptional co-repressor 1)
- SCN3A (sodium voltage-gated channel alpha subunit 3)
- SCN9A (sodium voltage-gated channel alpha subunit 9)
- SCRN2 (secernin 2)
- SCUBE3 (signal peptide, CUB domain and EGF like domain containing 3)
- SDK1 (sidekick cell adhesion molecule 1)
- SERPINB9 (serpin family B member 9)
- SFRP2 (secreted frizzled related protein 2)
- SLC16A12 (solute carrier family 16 member 12)
- SLC35A3 (solute carrier family 35 member A3)
- SLC7A2 (solute carrier family 7 member 2)
- SLCO4C1 (solute carrier organic anion transporter family member 4C1)
- SNRPE (small nuclear ribonucleoprotein polypeptide E)
- SPATA13 (spermatogenesis associated 13)
- SPOCD1 (SPOC domain containing 1)
- SRGN (serglycin)
- SRSF10 (serine and arginine rich splicing factor 10)
- TAFA2 (TAFA chemokine like family member 2)
- TBC1D1 (TBC1 domain family member 1)
- TERF1 (telomeric repeat binding factor 1)
- TLR3 (toll like receptor 3)
- TMED7 (transmembrane p24 trafficking protein 7)
- TMED7-TICAM2 (TMED7-TICAM2 readthrough)
- TPM2 (tropomyosin 2)
- TSPO (translocator protein)
- TTC14 (tetratricopeptide repeat domain 14)
- UTP20 (UTP20 small subunit processome component)
- XRCC1 (X-ray repair cross complementing 1)
- ZNF423 (zinc finger protein 423)
- ZNF521 (zinc finger protein 521)
- ZNF704 (zinc finger protein 704)
